# PMC10245467-mmc3.pdf-259-ZNF701 ZNF701

Organism: Homo sapiens
Source: Enrichr library Rummagene transcription factors
Set type: gene sets mined from supplementary tables of open-access papers
Resource: https://rummagene.com/

Genes (71):
ADD1, BID, BLVRA, CENPP, CYBC1, DLGAP1, DPH2, ECHDC2, FAM184B, FGD3, H1-7, HMOX2, ITGA2B, ITGB1BP1, KDM1A, KIR2DL1, KIR2DL2, KIR2DL3, KIR2DL4, KIR2DL5A, KIR2DL5B, KIR2DP1, KIR2DS1, KIR2DS2, KIR2DS3,
KIR2DS4, KIR2DS5, KIR3DL1, KIR3DL2, KIR3DL3, KIR3DP1, KIR3DS1, KLHL23, KNG1, KRT12, MAP4K3, MAZ, MCOLN3, MCUB, MED21, NABP2, OPRD1, OR10T2, OR52W1, OR56B4, PAQR5, PBXIP1, POLR2B, POMC, PSMA5,
RIT1, SAMD4B, SCLT1, SEC61B, SMIM40, SP8, TAS2R19, TAS2R20, TAS2R30, TAS2R31, TAS2R33, TAS2R36, TAS2R43, TAS2R45, TAS2R46, TAS2R50, TNFSF13, TPK1, UBQLN1, UBQLN2, VPS37A

Study: PMC10245467
